Phenotype: protein/peptide modification: decreased (part 1 of 3)
Species: Saccharomyces cerevisiae S288C
Database: Saccharomyces Genome Database phenotype annotations
Description: The covalent modification of a specified protein.
Child terms with annotated genes: protein/peptide modification: decreased (polyhexamethylene biguanide) (3); protein/peptide modification: decreased (nocodazole) (4); protein/peptide modification: decreased (1-NM-PP1) (5); protein/peptide modification: decreased (tunicamycin) (3); protein/peptide modification: decreased (monensin A) (26); protein/peptide modification: decreased (methylglyoxal) (1); protein/peptide modification: decreased (4-nitroquinoline N-oxide) (2); protein/peptide modification: decreased (amitrole) (2); protein/peptide modification: decreased (hydrogen peroxide) (3); protein/peptide modification: decreased (menadione) (1); protein/peptide modification: decreased (valproic acid) (5); protein/peptide modification: decreased (caffeine) (3); protein/peptide modification: decreased (sodium chloride) (2); protein/peptide modification: decreased (N-benzyloxycarbonyl-L-leucyl-L-leucyl-L-leucinal) (4); protein/peptide modification: decreased (methyl methanesulfonate) (16); protein/peptide modification: decreased (glucitol) (1); protein/peptide modification: decreased (hydroxyurea) (1); protein/peptide modification: decreased (phleomycin) (1); protein/peptide modification: decreased (L-cysteine) (1); protein/peptide modification: decreased (L-lysine) (2); protein/peptide modification: decreased (sulfometuron methyl) (1); protein/peptide modification: decreased (Calcofluor White) (2); protein/peptide modification: decreased (ethanol) (1); protein/peptide modification: decreased (methyl methanesulfonate | sirolimus) (1); protein/peptide modification: decreased (trisodium vanadate) (2); protein/peptide modification: decreased (L-methionine) (1); protein/peptide modification: decreased (sirolimus) (1); protein/peptide modification: decreased (caspofungin) (1); protein/peptide modification: decreased (potassium chloride) (1)

Genes whose perturbation gives this phenotype (403):
- PEP12 (SNAP receptor PEP12): null, classical genetics, reduced processing of Prc1p to mature form PMID:18612650; null, systematic mutation set, alkaline phosphatase (ALP) processing to mature form is decreased PMID:19116312; null, systematic mutation set, carboxypeptidase S (CPS) processing to mature form is decreased PMID:19116312
- VAM6 (Vam6p): null, systematic mutation set, alkaline phosphatase (ALP) processing to mature form is decreased PMID:19116312; null, systematic mutation set, carboxypeptidase S (CPS) processing to mature form is decreased PMID:19116312
- BST1: null, classical genetics, Gas1p accumulates in precursor form PMID:19433630
- HMT1: null, classical genetics, monomethylation of arginine is absent in the null mutant, and is dependent on the presence of the RG PMID:31495062; null, classical genetics, glucose deprivation, monomethylation of arginine, which increases in response to glucose deprivation, is absent in the nu PMID:31495062
- NOT5: null, classical genetics, reduced levels of ubiquitinated Egd2p PMID:16926149
- ESS1 (peptidylprolyl isomerase ESS1): conditional, classical genetics, permissive temperature (30°C), reduced trimethylation of H3K4 (H3K4me3) PMID:22778132
- ALG8: null, classical genetics, secreted proteins are underglycosylated PMID:8016100
- PIB2: null, classical genetics, nitrogen starvation | L-glutamine (3mM), large reduction in glutamine stimulated TORC1 activation, based on the phosphorylation of Sch9p PMID:29698392; null, classical genetics, nitrogen starvation | L-glutamine (3mM), severely compromised glutamine stimulated TORC1 activation, based on the phosphorylation of Atg13p PMID:29698392; null, classical genetics, high pressure (25MPa), high pressure-induced phosphorylation of the TORC1 substrate Sch9p on T737 observed in wt cells is a PMID:32801125; 2 more
- SLT2: null, classical genetics, heat shock (39°C), decreased phosphorylation of Msg5p after heat shock-induced activation of the cell integrity pathway PMID:14703512; null, classical genetics, phosphorylation of Bni4p is reduced, but partial phosphorylation remains PMID:27400980
- CDC7: conditional, homozygous diploid, reduced phosphorylation of Mer2p on S29 PMID:18245450
- HXK2: null, classical genetics, blocking fructose-1,6-biphosphate biosynthesis results in a significant reduction in glucose-mediate PMID:36167807
- VPH1: null, systematic mutation set, alkaline phosphatase (ALP) processing to mature form is decreased PMID:19116312; null, systematic mutation set, carboxypeptidase S (CPS) processing to mature form is decreased PMID:19116312
- FCP1: overexpression, classical genetics, decreased phosphorylation of the C-terminal domain (CTD) of RNAPII at positions S2 and S5 PMID:24501251
- TAG1: null, classical genetics, nitrogen starvation, phosphorylation of Atg13p at S379, and S428/429 is decreased relative to wt after prolonged nitrogen PMID:33536246
- PRB1: reduction of function, classical genetics, pro-API is not processed to mature API PMID:7593182; null, systematic mutation set, alkaline phosphatase (ALP) processing to mature form is decreased PMID:19116312; null, systematic mutation set, carboxypeptidase S (CPS) processing to mature form is decreased PMID:19116312
- ELO2: null, classical genetics, α-factor (20μg/ml), no increase in the phosphorylation of Fus3p in the presence of α-factor (bar1 mutant background) as  PMID:28745545
- APS3: null, classical genetics, maturation of proALP does not occur, indicative of mislocalization to a nonvacuolar compartment PMID:9335339; null, systematic mutation set, alkaline phosphatase (ALP) processing to mature form is decreased PMID:19116312
- HSL7: null, classical genetics, hyperphosphorylation severely reduced as cells approach the G2/M phase transition PMID:10490648
- APL5: null, classical genetics, maturation of proALP does not occur, indicative of mislocalization to a nonvacuolar compartment PMID:9335339; null, systematic mutation set, alkaline phosphatase (ALP) processing to mature form is decreased PMID:19116312; null, classical genetics, decreased processing of Pho8p, a vacuolar alkaline phosphatase (ALP) and AP3 target PMID:34544285; 1 more
- LST7: null, classical genetics, decreased phosphorylation of the C-terminus of Sch9p, including T737, that contains a mutated activa PMID:26387955
- SET1: null, classical genetics PMID:11752412; null, homozygous diploid, sporulation, decreased phosphorylation of histone H4 on serine 1 during sporulation PMID:32788308; null, classical genetics, reduction in H3K4 methylation PMID:36416860
- VPS16: null, classical genetics, reduced processing of Prc1p to mature form PMID:18612650; null, systematic mutation set, alkaline phosphatase (ALP) processing to mature form is decreased PMID:19116312; null, systematic mutation set, carboxypeptidase S (CPS) processing to mature form is decreased PMID:19116312
- ALG1: conditional, classical genetics, elevated temperature (36°C), invertase (Suc2p) is incompletely glycosylated PMID:7037780
- PTC1: null, classical genetics, reduction in hyperphosphorylation of Fus3p at 25 deg C, that is further decreased after heat stress, PMID:37042757; null, classical genetics, reduction in hyperphosphorylation of Kss1p at 25 deg C, that is further decreased after heat stress, PMID:37042757; null, classical genetics, very low levels of Sch9p phosphorylation at 25 deg C, that does not increase further after heat stre PMID:37042757
- PHO85: null, classical genetics, deceased phosphorylation of Srl3p (Whi7p) at amino acids and CDK consensus sites: T14, S27, T40, S62 PMID:38233717
- UFD1: conditional, classical genetics, permissive temperature (25°C), proteolytic processing of inactive ER-anchored precursor form is inhibited; similar results with Spt PMID:11598205
- VMA16: null, systematic mutation set, alkaline phosphatase (ALP) processing to mature form is decreased PMID:19116312; null, systematic mutation set, carboxypeptidase S (CPS) processing to mature form is decreased PMID:19116312
- INO4: null, classical genetics, cycloheximide chase, impedes post-translational modification of translocon-clogging Hrd1p substrate, Deg1*-Sec62 PMID:39071171
- RPO21: reduction of function, classical genetics PMID:12511561
- KIN28: conditional, classical genetics, striking reduction in the phosphorylation of the C-terminal domain (CTD) of the large subunit of RNA PMID:27477907
- PHS1: repressible, classical genetics, accumulates immature forms of the Gas1 protein PMID:16943325; repressible, classical genetics, accumulates soluble ALP, indicative of defective vacuolar transport PMID:16943325
- BRE1: null, classical genetics PMID:15632126; null, classical genetics, reduced levels of Set2p polyubiquitination in the E3 ubiquitin ligase null mutant regardless of MG13 PMID:37796660
- EFM1: null, classical genetics, decreased lysine monomethylation PMID:20510667
- SWF1: repressible, classical genetics, decreased palmitoylation of Mnn1p, Mnn10p, Mnn11p, Pin2p, Sso1p, Tlg1p, Sso2p, Tlg2p, Vam3p, Syn8p PMID:16751107
- SLX5: null, classical genetics, reduction in the ubiquitination of Kar9p PMID:26906737; null, classical genetics, polyubiquitination of Cse4p is reduced five-fold relative to wt PMID:26960795
- VPS9 (guanine nucleotide exchange factor VPS9): null, classical genetics, reduced processing of Prc1p to mature form PMID:18612650; null, systematic mutation set, alkaline phosphatase (ALP) processing to mature form is decreased PMID:19116312; null, systematic mutation set, carboxypeptidase S (CPS) processing to mature form is decreased PMID:19116312
- CTR9: null, classical genetics, reduced dimethylation of residue K42 PMID:21685365
- CHC1: null, classical genetics, reduction in the phosphorylation of Rps6p, indicative of reduced TORC1 activity PMID:38949052
- VPS41: null, systematic mutation set, alkaline phosphatase (ALP) processing to mature form is decreased PMID:19116312; null, systematic mutation set, carboxypeptidase S (CPS) processing to mature form is decreased PMID:19116312
- RIM101: null, classical genetics, nitrogen starvation, starvation-induced phosphorylation is decreased, resulting in Rph1p stabilization PMID:25660547
- EGD1: null, classical genetics, glycerol-containing, phosphorylation of Atg32p is reduced to 75% of that observed in wt cells in mid- to late log phase o PMID:38177147
- SEC53: conditional, classical genetics, elevated temperature (37°C), defective in glycosylation, accumulating inactive and incompletely glycosylated forms of secretory p PMID:3288631; conditional, classical genetics, elevated temperature (37°C), N-linked glycosylation is impaired in this class B mutant; also accumulates the unglycosylated form  PMID:6368571
- CDC15: repressible, homozygous diploid, sporulation, decreased phosphorylation of histone H4 on serine 1 during sporulation PMID:32788308; repressible, homozygous diploid, sporulation, striking reduction in the phosphorylation of Sps1p during sporulation PMID:32788308
- DPM1: conditional, classical genetics, elevated temperature (37°C), N-linked glycosylation is impaired, and short endo-H resistant oligosaccharide chains are transferre PMID:2146492; conditional, classical genetics, elevated temperature (37°C), O-linked glycosylation of chitinase is blocked and O-mannosylation is absent PMID:2146492; conditional, classical genetics, elevated temperature (37°C), incorporation of myo-inositol into GPI-membrane anchored proteins is impaired, and they become resis PMID:2146492
- PIK1: repressible, classical genetics, alpha-factor (3 uM), activation-related dual phosphorylation is reduced PMID:20542006
- PRK1: null, classical genetics, phosphorylation reduced to 36% of the wild-type level PMID:17898076; null, classical genetics, steady-state phosphorylation level decreased to 15% of wild-type control PMID:17898076
- ATG18: null, homozygous diploid, sporulation, decreased phosphorylation of histone H4 on serine 1 during sporulation PMID:32788308
- NMT1: conditional, classical genetics, permissive temperature (23°C), reduced N-myristoylation of Gpa1p PMID:1936988; conditional, classical genetics, elevated temperature (37°C), reduction in N-myristoylation of Arf1p with ~40% acylated at temperatures between 33-37 deg C PMID:8955162; conditional, classical genetics, permissive temperature (24°C), reduction in N-myristoylation of Arf1p with ~60% acylated at 24 deg C and <50% at 37 deg C but this  PMID:8955162; 1 more
- VPS15: null, systematic mutation set, alkaline phosphatase (ALP) processing to mature form is decreased PMID:19116312; null, systematic mutation set, carboxypeptidase S (CPS) processing to mature form is decreased PMID:19116312
- CDC5: conditional, classical genetics, elevated temperature (34.5°C), reduction in hyperphosphorylation of the POLO-box interacting domain PMID:16763112
- VPS74: null, classical genetics, hypo-glycosylation of ER core modified Gas1p PMID:32673164
- UBC9: conditional, classical genetics, permissive temperature (28°C), total sumoylation is decreased PMID:20504900; reduction of function, classical genetics, 35% reduction in sumoylation of Cdc3p PMID:21518767; conditional, classical genetics, semi-permissive temperature (30°C), decrease in Euc1p sumoylation PMID:31015336; 7 more
- EOS1: null, classical genetics, reduced processing of Prc1p to mature form PMID:18612650
- VAC17: null, systematic mutation set, alkaline phosphatase (ALP) processing to mature form is decreased PMID:19116312; null, systematic mutation set, carboxypeptidase S (CPS) processing to mature form is decreased PMID:19116312
- VPS3: null, classical genetics, reduced processing of Prc1p to mature form PMID:18612650; null, systematic mutation set, alkaline phosphatase (ALP) processing to mature form is decreased PMID:19116312; null, systematic mutation set, carboxypeptidase S (CPS) processing to mature form is decreased PMID:19116312
- HRR25: conditional, classical genetics, decreased phosphorylation of Pin4p based on a partial shift from slower to faster mobility forms PMID:39858641; null, classical genetics, decreased phosphorylation of Pin4p based on a shift from slower to faster mobility forms; carried ou PMID:39858641
- APE1: null, classical genetics, after 24 hours of treatment with cadmium (48 uM), protein carbonylation; indicative of protein oxidation and overall response to oxidative stress PMID:18716881
- GCN5 (histone acetyltransferase GCN5): overexpression, classical genetics, dose-dependent decrease in H3K18 acetylation with increased expression; similar results with gcn5-E1 PMID:22558379; null, classical genetics, negligible acetylation of histone H3 on K18, with a less significant reduction in acetylation at K14 PMID:27741413; null, classical genetics, H2BK120-Ub reduced to ~70% of wild type levels PMID:31913117; 4 more
- ADA2: null, classical genetics, 80% decrease in histone acetylation at ARG1, CTT1, FUS1, and VTC1 promoters PMID:18950642; reduction of function, classical genetics, 60% decrease in histone acetylation at ARG1, CTT1, FUS1, and VTC1 promoters PMID:18950642
- STE13: null, classical genetics, alpha-factor is incompletely processed and the mature form is not produced PMID:6339075
- VMA2: null, classical genetics, alkaline phosphatase (ALP) processing to mature form is decreased PMID:19116312; null, classical genetics, carboxypeptidase S (CPS) processing to mature form is decreased PMID:19116312
- WBP1: conditional, classical genetics, permissive temperature (23°C), carboxypeptidase Y is not fully glycosylated PMID:1600939; repressible, classical genetics, carboxypeptidase Y is not fully glycosylated PMID:1600939
- YPT6: conditional, classical genetics, elevated temperature (37°C), defect in Golgi-to-ER and/or retrograde Golgi trafficking; observe increased Sec22p cleavage which o PMID:12401784; conditional, classical genetics, elevated temperature (37°C), maturation of ALP is reduced and pro-ALP accumulates PMID:12401784; conditional, classical genetics, elevated temperature (37°C), smear between p2 and p1 CPY, indicative of a severe Golgi-specific glycosylation defect PMID:12401784; 1 more
- TPS2: null, classical genetics, glucose-containing nitrogen starvation media, absence of an increase in the nitrogen starvation-induced phosphorylation of Rph1p, a transcriptiona PMID:32240040; null, classical genetics, glucose-containing nitrogen starvation media, absence of an increase in the nitrogen starvation-induced phosphorylation of Ume6p, a transcriptiona PMID:32240040; null, classical genetics, glucose-containing nitrogen starvation media, nitrogen starvation-induced hyperphosphorylation of Rim15p is absent PMID:32240040
- VPS21: null, systematic mutation set, alkaline phosphatase (ALP) processing to mature form is decreased PMID:19116312; null, systematic mutation set, carboxypeptidase S (CPS) processing to mature form is decreased PMID:19116312
- NCR1: null, classical genetics, reduction in TORC1-mediated Sch9 phosphorylation PMID:37047194; null, classical genetics, log, significant decrease in the levels of Rps6a/bp phosphorylated at S232/233, sites phosphorylated by T PMID:37047194
- VPS17: null, systematic mutation set, alkaline phosphatase (ALP) processing to mature form is decreased PMID:19116312; null, systematic mutation set, carboxypeptidase S (CPS) processing to mature form is decreased PMID:19116312
- SMY2: null, classical genetics, reduction in the Cdc48p-regulated processing of the ER-transmembrane associated form of Spt23p (p120 PMID:36288698
- STE18: null, classical genetics, alpha-factor, decreased feedback phosphorylation on S539 PMID:10593933
- RAS1: null, classical genetics, significant reduction in glucose-mediated histone H3 lysine 4 trimethylation (H3K4me3) relative to w PMID:36167807
- TED1: null, classical genetics, Gas1p accumulates in precursor form PMID:19433630
- MND2: null, homozygous diploid, sporulation, decreased phosphorylation of histone H4 on serine 1 during sporulation PMID:32788308
- VPS45: null, systematic mutation set, alkaline phosphatase (ALP) processing to mature form is decreased PMID:19116312; null, systematic mutation set, carboxypeptidase S (CPS) processing to mature form is decreased PMID:19116312
- ULP1: conditional, classical genetics, heat shock (37°C), modest decrease in sumoylation compared to a 50% increase in sumoylation observed in wt cells after  PMID:36720466
- MRPL16: null, classical genetics, carboxypeptidase Y (CPY; Prc1p) is underglycosylated PMID:19433630
- EAF1: null, classical genetics, 30% reduction in total phosphorylation compared to wt cells, including complete loss of some phospho PMID:33253187
- ERP1: null, classical genetics, Gas1p accumulates in precursor form PMID:19433630
- ATG19 (Atg19p): null, classical genetics, nitrogen starvation, pro-aminopeptidase I (API) is not processed to mature API during short-term nitrogen starvation (les PMID:11382752
- MRS6: conditional, classical genetics, prenylation PMID:10760132; reduction of function, classical genetics, Sfp1p is under-phosphorylated PMID:19328065; reduction of function, classical genetics, phosphorylation of Sch9p is is reduced at 25 deg C and absent at 37 deg C PMID:19328065
- AMN1: null, classical genetics, decrease in the levels of ubiquitinated Ace2p; similar results obtained with D368, a variant in stra PMID:30273335; reduction of function, classical genetics, decrease in the levels of ubiquitinated Ace2p PMID:30273335
- PEX10: null, classical genetics, decreased monoubiquitination and Pex4p-dependent polyubiquitination PMID:19687296
- PEP8: null, systematic mutation set, alkaline phosphatase (ALP) processing to mature form is decreased PMID:19116312; null, systematic mutation set, carboxypeptidase S (CPS) processing to mature form is decreased PMID:19116312
- SVP26: null, classical genetics PMID:16107716; null, systematic mutation set, alkaline phosphatase (ALP) processing to mature form is decreased PMID:19116312
- SPO13: reduction of function, homozygous diploid, metaphase arrested, hyperphosphorylation of Lrs4p in meiotic metaphase I arrested cells is reduced when the putative Cdc PMID:19013276
- NOT3: null, classical genetics, reduced levels of ubiquitinated Egd2p PMID:16926149
- GWT1: conditional, classical genetics, elevated temperature (37°C) PMID:12714589; null, classical genetics, permissive temperature (24°C), incorporation of labeled inositol drastically reduced PMID:12714589
- CLB2: null, classical genetics, G2/M phase | nocodazole (15μg/ml), moderate reduction in phosphorylation of Rad52p in G2/M phase cells PMID:32083180
- RIM15: null, classical genetics, glucose-containing nitrogen starvation media, absence of an increase in the nitrogen starvation-induced phosphorylation of Rph1p, a transcriptiona PMID:32240040; null, classical genetics, glucose-containing nitrogen starvation media, absence of an increase in the nitrogen starvation-induced phosphorylation of Ume6p, a transcriptiona PMID:32240040
- SNF1: null, classical genetics PMID:19841091; null, classical genetics, low nitrogen (SLAD), reduced phosphorylation of Kcs1p at S646 (ratio of 0.24) relative to wt, during pseudohyphal growth  PMID:29939992; null, classical genetics, low nitrogen (SLAD), reduced phosphorylation of Vip1p at S821 and S824 (ratio of 0.22) relative to wt, during pseudohypha PMID:29939992; 1 more
- PHO80: null, classical genetics, slight reduction in the phosphorylation of Tor1p kinase substrate Sch9p PMID:37574219
- VPS35: null, systematic mutation set, alkaline phosphatase (ALP) processing to mature form is decreased PMID:19116312; null, systematic mutation set, carboxypeptidase S (CPS) processing to mature form is decreased PMID:19116312
- HHF1: reduction of function, classical genetics PMID:17675446; reduction of function, classical genetics, H3K79 monomethylation greatly reduced PMID:17675446; null, classical genetics, reduced levels of sumoylated Cse4p in the null mutant relative to wt PMID:39970289
- UBX3 (clathrin-mediated endocytosis regulator UBX3): null, classical genetics PMID:25183520
- YAK1: null, classical genetics, stationary phase, levels of the slower-migrating, phosphorylated form are significantly reduced PMID:11134339
- MET30: conditional, classical genetics, elevated temperature (37°C), defect in the ubiquitination of Met4p PMID:32032354
- CAX4: null, classical genetics PMID:10024662; unspecified, classical genetics PMID:10024662
- YPT7: null, classical genetics, reduced processing of Prc1p to mature form PMID:18612650; null, systematic mutation set, alkaline phosphatase (ALP) processing to mature form is decreased PMID:19116312; null, systematic mutation set, carboxypeptidase S (CPS) processing to mature form is decreased PMID:19116312
- PEX12: null, classical genetics, decreased monoubiquitination and Pex4p-dependent polyubiquitination PMID:19687296
- NUS1: repressible, classical genetics, accumulates hypoglycosylated forms of CPY PMID:16943325
- FPK1: null, classical genetics, greatly diminished phosphorylation of Ypk1p PMID:19966303
- YPK9: reduction of function, classical genetics, Autophosphorylation abolished by mutating the Asp residue in the catalytic motif (D781N) PMID:29505581
- GTR1: null, classical genetics, decreased phosphorylation of the C-terminus of Sch9p, including T737, that contains a mutated activa PMID:26387955; null, classical genetics, nitrogen starvation | L-glutamine (3mM), partially compromised glutamine stimulated TORC1 activation, based on the phosphorylation of Atg13p PMID:29698392; null, classical genetics, cycloheximide (25μg/ml), slight decrease in the TORC1-dependent phosphorylation of Sch9p at T737 that is increased in the pre PMID:38127619
- TCO89: null, classical genetics PMID:22553361; null, classical genetics, atmospheric pressure (0.1MPa), significant reduction in the basal level of phosphorylation of the TORC1 substrate Sch9p on T737 at  PMID:32801125; null, classical genetics, high pressure (25MPa), high pressure-induced phosphorylation of the TORC1 substrate Sch9p on T737 observed in wt cells is r PMID:32801125
- ESC2: null, classical genetics, reduction in the disumoylation of Mcm3p PMID:33446573; null, classical genetics, reduction in the monosumoylation of Pol2p PMID:33446573
- MLH1: null, classical genetics, decreased acetylation of histone H3 on K14 (H3K14), K16 (H4K16) and K56 (H3K56) at the rDNA region PMID:32469861
- SEC72: null, classical genetics, decreased quantity of N-glycosylated CPY*ΔN28, implying reduced signal peptide-independent transloca PMID:32513868; null, classical genetics, decreased quantity of N-glycosylated of Mid1ΔN23, implying reduced signal peptide-independent transl PMID:32513868
- PKP1: null, classical genetics, Pda1p is not phosphorylated PMID:18180296
- ZDS1: null, classical genetics, decreased phosphorylation PMID:10662670
- CTF4: null, classical genetics, reduction of Smc3p acetylation PMID:23334284
- LHS1: null, classical genetics, Gas1p accumulates in precursor form PMID:19433630
- MPC2: null, classical genetics, minimal medium, Lat1p and other mitochondrial proteins are not lipoylated in cells grown on minimal medium; lipoylat PMID:22628554
- SSM4: null, classical genetics, large reduction in reporter ubiquitination PMID:27068744; reduction of function, classical genetics, reduction in the reporter ubiquitination when substrate specificity determinant is mutated PMID:27068744; reduction of function, classical genetics, ubiquitination of the reporter is barely detectable when the substrate specificity determinant is mu PMID:27068744
- SSA1: reduction of function, classical genetics, heat shock (39°C), dual phosphorylation of Slt2p (Mpk1p) in response to heat shock is defective in the phosphosite muta PMID:41390490
- SPH1: null, classical genetics, decreased levels of activated, phosphorylated Slt2p PMID:23924898
- DCN1: null, classical genetics, decreased neddylation (rubylation) PMID:15988528; reduction of function, classical genetics, decreased neddylation (rubylation); similar results with A253R and D259A mutations; double and tripl PMID:18206966; null, classical genetics, decreased neddylation (rubylation) PMID:19942853; 1 more
- ERV25: null, classical genetics, Gas1p accumulates in precursor form PMID:19433630
- OPY2: null, classical genetics, decreased phosphorylation of the Kss1p MAPK PMID:22904036
- NPL4 (nuclear protein localization protein 4): conditional, classical genetics, permissive temperature (25°C), proteolytic processing of inactive ER-anchored precursor form is inhibited; similar results with Spt PMID:11598205
- GTR2: null, classical genetics, decreased phosphorylation of the C-terminus of Sch9p, including T737, that contains a mutated activa PMID:26387955
- TAE1: null, classical genetics, N-terminal proline dimethylation at position P3 PMID:20481588
- BUD6: null, classical genetics, decreased levels of activated, phosphorylated Slt2p PMID:23924898
- DPH1: null, classical genetics, weak but detectable diphthamide-dependent, ADP ribosylation of elongation factor 2 (EF2) relative to PMID:38002337
- VPS5: null, systematic mutation set, alkaline phosphatase (ALP) processing to mature form is decreased PMID:19116312; null, systematic mutation set, carboxypeptidase S (CPS) processing to mature form is decreased PMID:19116312
- PEP7: null, classical genetics, reduced processing of Prc1p to mature form PMID:18612650
- PFA4 (palmitoyltransferase PFA4): null, classical genetics, palmitoylation PMID:16818716; unspecified, classical genetics, palmitoylation PMID:16818716
- CAB1: reduction of function, classical genetics, permissive temperature (28°C), reduction in the quantity of lipoylated Kgd2p PMID:33396642; reduction of function, classical genetics, permissive temperature (28°C), reduction in the quantity of lipoylated Lat1p PMID:33396642
- PGA3: repressible, classical genetics, accumulates increased levels of soluble ALP PMID:16943325
- YPT1: conditional, classical genetics, elevated temperature (37°C), pro-aminopeptidase I (API) is not processed to mature API; indicates a block in the CVT pathway PMID:20375281
